NME2 (NME/NM23 nucleoside diphosphate kinase 2)
Homo sapiens, ChEA3 tissue library, muscle

Content: genes co-expressed with the factor in samples of this tissue

Co-expressed genes (300):
EIF6, MPDU1, LSM1, SLC50A1, MED8, FADD, KTI12, RPS10, OR7E38P, TMEM128, PRR13, UBE2L3, SRA1, MED27, TEN1, MGAT2, CENPN, ARL2BP, EEF2KMT, TMEM191A, NUTF2, MTX1, RP11-453E17.3, ATG101, NME1,
PHKG2, SRD5A3, CHMP4A, CDC123, FAM86EP, BBOF1, MEA1, NOB1, CNPY2, OVCA2, MYG1, GPN1, ZNF57, ERICH6, PDCD6, APRT, DNAAF19, GABARAP, TXNDC12, UCHL3, PRMT5, PSMB3, PSMB4, AC245100.1, RP11-89K11.1,
SNF8, DPM2, DUS2, JMJD8, PEF1, UBXN8, ERP29, PA2G4, PRELID1, SLC30A5, ACBD6, TSTD3P, TUBA1C, POLR1H, EXO5, SSR2, PPP1R35, SMCO4, ALKBH6, UFC1, EXOSC4, SEC22B, SLC25A1P5, PSMG3, BCAP31,
DEF8, BOLA2B, MCTS1, GLYCTK, PAQR7, PCED1B, FAM187A, SEC61B, PRDX4, RP11-495P10.9, RIOX1, RPLP0, BRD3OS, EOLA2, HEXA, NOL12, TMEM256, PPIH, RPS15, MDP1, MC1R, CLTA, RPS17, CDK3, RP11-763B22.3,
SRP54-AS1, CENPBD1P, ADSS2, TLCD1, AP2S1, PRIM2, PPIB, FAM27B, AMMECR1L, CDIPTOSP, IFT70B, ENO4, FBXW9, RP11-145E5.5, RHOC, CERS2, UTP4, FUCA2, ATE1OSP, GNPNAT1, GAPDHS, HGS, PRPF31, FAM86C1P, NUS1,
BRMS1, FAM86HP, ERLEC1P1, MESD, SPNS1, OBI1, ERH, BCL7C, RNASE4, DUXAP8, CENPBD2P, LINC03124, VPS25, RNF26, CISD2, TMEM208, CBY1, NUPR2, RP11-727A23.1, SRSF9, ARPC1A, CKS1B, SERHL2, TMEM254, SLX1A,
EIF4EBP1, ZNF512, UXT, TOMM40, NMRAL1, AC241585.1, SIGMAR1, C16orf46, ERVK3-1, AP3S1, SARS1, E2F4, AHCY, CIB1, NUP37, RP11-756A22.7, FAM86FP, STT3A, NXT1, NIFK, SSR4, PYY2, EIF2S2, NHP2, ERGIC3,
SCAMP1, RPL13, TMED6, SHQ1, RP3-461F17.3, MANBAL, POLR1E, NUDT5, DDOST, RP11-340E6.1, DNAJC8, FAM91A1, MICE, MIPEPP3, UCHL1, ZBTB45P1, CCNQ, MTHFD1L, AP1S1, ARPC4, RP11-266K4.1, RABAC1, SULT1A3, YIPF2, ODF2,
RP11-464D20.2, LRRC59, KLRA1P, CCDC86, SMURF2P1, SRI, AP003419.11, API5, CREB3, CBR3, RP11-10K17.3, ORMDL2, PMM2, MAZ, TBCB, ZNF410, ZCCHC18, RP11-475I24.9, RP11-1223D19.1, UBE2Q1, ZCCHC17, RNF185, GPAA1P2, L3HYPDH, TALDO1,
ZNF816, TXN, RP11-401E5.2, FUOM, AC108938.5, ANG, CETN2, IFI27L2, LSM7, RPS21P4, GFER, CCPG1, RP11-81A22.5, TMEM183A, WDR46, NEDD8, ARF4, MYDGF, GS1-259H13.13, RPSAP41, CCDC137, RP11-723O4.3, FKBP2, AC000095.12, SORD2P,
GSTP1, REP15, ECE2, TOR1A, ZNF322, DYNLL1, AC092573.2, GLUD2, TGFBR3L, PMM1, ULK4P2, TP53TG3D, TUBA3D, SUMO2, SERF2, EBP, STRA13, ADH6, GFUS, SAPCD1, ENHO, RP11-182J1.14, AKR1A1, TMED9, PIERCE1,
REXO2, MED19, UNC119B, AC213203.1, CDK5, AC093724.2, ZNF883, ETNK2, SELENOF, SMIM10, FUT4, CALHM6, APEX2, OST4, LMAN2, SEC23B, RUVBL1, PPP1R9B, EDF1, GMPPA, CYB561D2, PHB1, SLC25A39, SEC13, RP11-55J15.2
